sulfation
Homo sapiens, Harmonizome dataset GeneRIF Biological Term Annotations

The addition of a sulfate group to a molecule. (Gene Ontology, GO_0051923)

Set type: biological term
Association: gene-biological term associations from literature-supported statements describing functions of genes
Measurement: association by literature curation

Genes (38):
- SULT1A1 (sulfotransferase family 1A member 1)
- AMBP (alpha-1-microglobulin/bikunin precursor)
- SELP (selectin P)
- CXCR4 (C-X-C motif chemokine receptor 4)
- SREBF1 (sterol regulatory element binding transcription factor 1)
- HTN1 (histatin 1)
- MUC7 (mucin 7, secreted)
- HRAS (HRas proto-oncogene, GTPase)
- SLC26A2 (solute carrier family 26 member 2)
- SULT1A3 (sulfotransferase family 1A member 3)
- SULF1 (sulfatase 1)
- SFRP1 (secreted frizzled related protein 1)
- PODXL2 (podocalyxin like 2)
- CHST3 (carbohydrate sulfotransferase 3)
- CX3CL1 (C-X3-C motif chemokine ligand 1)
- TPST1 (tyrosylprotein sulfotransferase 1)
- GP1BA (glycoprotein Ib platelet subunit alpha)
- CHST11 (carbohydrate sulfotransferase 11)
- CD22 (CD22 molecule)
- PRSS2 (serine protease 2)
- S1PR1 (sphingosine-1-phosphate receptor 1)
- CX3CR1 (C-X3-C motif chemokine receptor 1)
- SULF2 (sulfatase 2)
- IGF1 (insulin like growth factor 1)
- STAT5B (signal transducer and activator of transcription 5B)
- IGKC (immunoglobulin kappa constant)
- SULT1E1 (sulfotransferase family 1E member 1)
- SLC35B2 (solute carrier family 35 member B2)
- SLC35B3 (solute carrier family 35 member B3)
- C3AR1 (complement C3a receptor 1)
- SULT2A1 (sulfotransferase family 2A member 1)
- HGF (hepatocyte growth factor)
- GH1 (growth hormone 1)
- PAPSS1 (3'-phosphoadenosine 5'-phosphosulfate synthase 1)
- SULT2B1 (sulfotransferase family 2B member 1)
- SELPLG (selectin P ligand)
- B3GAT3 (beta-1,3-glucuronyltransferase 3)
- TPST2 (tyrosylprotein sulfotransferase 2)
